Gene-disease associations from all sources, text mining included, DisGeNET
Organism: Homo sapiens

Muscle tenderness: CASP3, CSF1R, CCL8, TLR2
Muscle tension dysphonia: MT1E
Muscular Dystrophy, Animal: DMD, PPARGC1A
Muscular Dystrophy, Congenital, Due To Integrin Alpha-7 Deficiency: ITGA7, CRPPA
Muscular Dystrophy, Congenital, Megaconial Type: CHKB, CHKB-CPT1B, CHKA
Muscular Dystrophy, Congenital, Type 1D: LARGE1
Muscular Dystrophy, Congenital, due to Partial LAMA2 Deficiency: LAMA2
Muscular Dystrophy, Limb-Girdle, Type 1D: DNAJB6
Muscular Dystrophy, Limb-Girdle, Type 2G: TCAP
Muscular Dystrophy, Scapulohumeral: FRG1, SMCHD1, DNMT3B
Muscular atrophy in children: CSF2, LAMC2
Muscular atrophy, spinal, infantile chronic form: DYNC1H1, NAIP, SMN1, SMN2
Muscular edema: SCN4A, DYSF
Muscular sarcoidosis: IL18
Musculoskeletal Pain: COMT, ESR1, GCH1
Musician's Dystonia: ARSG, TOR1A
Mutation-Negative Lynch Syndrome: MLH1
Myasthenic Syndrome, Congenital, Fast-Channel: CHRNA1, CHRND, CHRNE
Myasthenic Syndrome, Congenital, with Facial Dysmorphism, associated with Acetylcholine Receptor Deficiency: CHRNB1, CHRND, MUSK, RAPSN
Myasthenic crisis: ACHE, TWNK
Myasthenic syndrome, congenital, postsynaptic slow-channel: CHRNA1
Mycobacterial lymphadenitis: MBL2
Mycobacterium marinum Infection: IFNG, IL10, LTA4H, TLR2, HSP90B2P
Mycobacterium tuberculosis meningitis: GC
Mycobacterium tuberculosis, susceptibility to infection by: HLA-DQA1
Mycobacterium; ulcerans (disease): PERCC1
Mycosis fungoides refractory: CCR4
Mycotic Aneurysm, Intracranial: NCF1, C20orf181
Mydriasis, Congenital: ACTA2
Myelin outfoldings: MPZ, NEFL, PMP22, SOX10
Myelin tomacula: PMP22
Myelitis, Acute Transverse: MOG
Myelitis, Postinfectious: AQP4
Myeloblastoma: FGF7, POSTN
Myelocele: MTHFR, SOD1, SOD2, ALDH1A2, DLC1
Myelocerebellar Disorder: SAMD9L, MYMX
Myelocytic leukemia-like syndrome, familial, chronic: IRF8
Myelocytosis: MATN1
Myelodysplastic syndrome, no ICD-O subtype: FANCB, JAK2, RARS1, SETBP1
Myelodysplastic/myeloproliferative neoplasm, unclassifiable: JAK2
